hsa-miR-30a-5p
Homo sapiens, Harmonizome dataset MiRTarBase microRNA Targets

Link: http://mirtarbase.mbc.nctu.edu.tw/php/detail.php?mirtid=MIRT006563
Set type: microRNA
Association: target gene-microRNA associations from low-throughput or high-throughput microRNA targeting studies
Measurement: association by data aggregation

Genes (439):
ABCB10 ABL1 ACP2 ACSL4 ADPGK AGO2 AK2 ANAPC5 ANKRD26 ANPEP ANXA1 AP2A1 AP2S1 AP3S1 APEH ARF6 ARG1 ARPC5 ASCC3 ATL2 ATOX1 ATP2A2 ATP6V1B2 ATP6V1C1 ATP8A2
ATRX ATXN10 AVEN BAX BAZ1B BCL2L1 BECN1 BMS1 C1D C5orf15 CAMKV CAPN2 CARS1 CAST CAT CAVIN3 CBFB CCPG1 CD44 CDC123 CDC20 CDCP1 CDH2 CEP72 CHD1
CIAO2A CIRBP CLEC4D CNDP2 CNOT9 CNP CNPY4 COPS7B CORO1C CPNE8 CPOX CPSF1 CPSF3 CPSF4 CSNK1G1 CSNK1G2 CSNK1G3 CTNNB1 CTNND1 CTSL DAG1 DARS2 DDX10 DDX50 DERL1
DHX33 DHX36 DHX8 DNAAF5 DNAJA1 DNAJA4 DNAJB1 DNAJB4 DNAJC2 DNAJC3 DOCK7 DPY19L1 DROSHA DSG2 DTL DYNC1LI1 EEF1A1 EEF2 EFL1 EGFR EIF1 EIF2B1 EIF2B4 ELMOD2 ELOVL5
ERLIN1 ERP44 ESRRA EXOC2 EXOSC10 FAF2 FAHD1 FBN1 FDX1 FNDC3B FOXD1 FRG1 FSCN1 FXR1 FXR2 G3BP1 GABARAPL2 GALNT1 GALNT7 GATAD2B GATC GGCT GLIPR1 GLRX GLRX3
GMFB GNA13 GNAI2 GNG2 GNG5 GPD2 GPRC5A GRPEL2 GTF2H1 GTF2H2 GTF2H2C GTF3C4 H1-1 HDAC1 HDGF HECTD1 HINT3 HK1 HNRNPA1 HNRNPA1L2 HNRNPM IDH1 IFRD1 IFRD2 IGF1R
IKBIP INTS11 INTS6 ITGA2 ITGA6 ITGB4 ITPRIP ITPRIPL2 JUN JUP KCNN4 KIDINS220 KIF11 KIF5B KPNA1 KPNA4 KRT6B KRT77 KRT85 LARP4 LARP4B LCLAT1 LDLR LIG3 LIMCH1
LMNB2 LRRC8C LRRFIP1 LRRN1 LSM1 LSM12 LSS LTN1 MAK16 MAN1A2 MAN2B1 MAP1LC3B MAP1LC3B2 MAP2K3 MAPK1 MARCHF5 MAT2A MBNL1 ME3 MEAK7 MET MGST2 MLH1 MLLT11 MOSPD2
MPDU1 MPP2 MRE11 MRPL28 MRPS5 MSL2 MTDH MTX3 MYO10 NAP1L1 NAPG NCEH1 NCKAP1 NDE1 NDEL1 NDFIP1 NDUFAF1 NDUFV3 NEUROD1 NFU1 NHERF2 NIFK NIP7 NOL8 NOL9
NOP14 NOTCH1 NPR3 NR2F6 NT5C1B NT5C3A NT5E NUCB1 NUCLEOLIN NUFIP2 NXT1 OGDH OGFOD1 OSBPL8 P4HA2 PABPC1 PAFAH1B2 PAICS PAIP1 PAK1IP1 PBRM1 PCNA PCNT PDCD10 PDLIM7
PES1 PEX11B PGM1 PHB2 PHLDA2 PICALM PIK3CD PKM PLA2G4A PLIN3 PNMA2 PNPO POGLUT3 POLR2B POLR2C PPA1 PPID PPOX PPP1CC PPP1R10 PPP1R12A PPP2R2A PPP2R5C PPP3CA PPP3R1
PRDM1 PRIM1 PRKAA1 PRMT1 PRP4K PRPF19 PRPF40A PSME4 PTBP1 PTGFRN PTMS PTP4A1 PTPA PTPRK PTRH1 PYCR2 RAB14 RAB21 RAB27B RAB34 RAD23B RARS2 RBFOX1 RBFOX2 RBM34
RBM5 RBMS1 RBMS3 REEP5 RETSAT REXO1 REXO4 RFT1 RHOB RHOF RND3 RPN2 RPP14 RPP40 RPRD1A RPRD1B RPS17 RRM2 RRP15 RRP36 RUNX2 SAMD9 SAMHD1 SARS1 SCAF1
SCD SCYL1 SDCBP SEC11A SEC11C SEC23A SEC24A SEC24B SEC62 SELENOI SEPTIN7 SERPINB5 SERPINE2 SF3B3 SH3GL1 SLC12A2 SLC12A4 SLC33A1 SLC38A1 SLC38A2 SLC38A5 SLC4A10 SLC4A7 SLC7A11 SMAD1
SMARCA1 SMCHD1 SMN1 SMN2 SNX3 SOD2 SON SPCS3 STRN STUB1 STX16 STX7 SUCLA2 SYPL1 TAPBP TBC1D4 TBCB TELO2 TGFBI TGM2 THBS1 THEM4 THUMPD1 TIAL1 TICAM2
TIMM10 TIMM17A TIMM8A TIMM9 TM9SF1 TMCO1 TMED1 TMED10 TMED2 TMED3 TMED5 TMED7 TMEM192 TMEM41B TMEM59 TMEM87A TNFAIP2 TNFRSF10B TNPO3 TNRC6A TOM1 TOMM5 TPBG TPI1 TRIM28
TRIO TRIP12 TRRAP TUBA1B TUBB3 TUBB4B TWF1 UAP1 UBE2H UBL3 UFM1 UGDH UHRF2 URM1 USE1 USP16 USP5 UTP11 UTP15 UTP6 VAMP3 VIM VPS35L VWA8 WDR12
WDR74 WDR75 WDR82 WNT5A XPO1 XPO7 XPOT YBX3 YRDC YWHAE YWHAZ ZFPL1 ZNF324 ZNF638
